GOBP_CARDIAC_VENTRICLE_FORMATION
Homo sapiens, MSigDB 2026.2.Hs, GO biological process

cardiac ventricle formation

Exact source: GO:0003211

Members (5):
HAND1, HAND2, MESP1, MEF2C, TBX5
